# migrasome (GO:0140494)

Organism: Rattus norvegicus
Source: miEAA, GO Annotations indirect mature

microRNAs (1):
rno-miR-1-3p
